Organism: Homo sapiens
Source: Harmonizome dataset DisGeNET Gene-Disease Associations
Set type: disease
Association: gene-disease associations curated from genetic association studies
Measurement: genetic association by data aggregation from genome-wide association and other genetic association studies

Genes (23):
- CAD (carbamoyl-phosphate synthetase 2, aspartate transcarbamylase, and dihydroorotase)
- KLF1 (KLF transcription factor 1)
- YY1 (YY1 transcription factor)
- CACNA1H (calcium voltage-gated channel subunit alpha1 H)
- HBG1 (hemoglobin subunit gamma 1)
- HBD (hemoglobin subunit delta)
- HBA2 (hemoglobin subunit alpha 2)
- UMPS (uridine monophosphate synthetase)
- LCN2 (lipocalin 2)
- DLL1 (delta like canonical Notch ligand 1)
- POU2F1 (POU class 2 homeobox 1)
- PSMB6 (proteasome 20S subunit beta 6)
- GATA1 (GATA binding protein 1)
- HBG2 (hemoglobin subunit gamma 2)
- TFR2 (transferrin receptor 2)
- BCL11A (BCL11 transcription factor A)
- HBA1 (hemoglobin subunit alpha 1)
- TFRC (transferrin receptor)
- ZBTB7A (zinc finger and BTB domain containing 7A)
- DHODH (dihydroorotate dehydrogenase (quinone))
- HAMP (hepcidin antimicrobial peptide)
- EPO (erythropoietin)
- HBB (hemoglobin subunit beta)

Set: Hemoglobin F Disease
Link: https://www.disgenet.org/browser/0/1/0/C0019025
